Disease: mutilating palmoplantar keratoderma with periorificial keratotic plaques
Species: Caenorhabditis elegans
Database: Alliance of Genome Resources disease annotations
Description: A keratosis characterized by a bilateral mutilating palmoplantar keratoderma and periorificial keratotic plaques with severe pruritus of lesions.
Identifier: DOID:0112011
Synonyms: mutilating palmoplantar hyperkeratosis with periorificial keratotic plaques; OLMS; Olmsted syndrome; palmoplantar and periorificial keratoderma
Parent terms: is a palmoplantar keratosis
Child terms with annotated genes: X-linked mutilating palmoplantar keratoderma with periorificial keratotic plaques (1); autosomal dominant mutilating palmoplantar keratoderma with periorificial keratotic plaques (4)
Evidence codes: IEA electronic annotation

Associated genes (1):
- vab-9 (Transmembrane protein 47): implicated via orthology, IEA based on PERP (Hsa)

Further genes annotated to more specific terms (5):
ocr-1 ocr-2 ocr-4 osm-9 Y56A3A.2
